Organism: Homo sapiens
Source: Harmonizome dataset GeneRIF Biological Term Annotations
Set type: biological term
Association: gene-biological term associations from literature-supported statements describing functions of genes
Measurement: association by literature curation

Genes (142):
- ABCB1 (ATP binding cassette subfamily B member 1)
- ABCG2 (ATP binding cassette subfamily G member 2 (JR blood group))
- ABL1 (ABL proto-oncogene 1, non-receptor tyrosine kinase)
- AKT1 (AKT serine/threonine kinase 1)
- AKT2 (AKT serine/threonine kinase 2)
- APP (amyloid beta precursor protein)
- ARRB1 (arrestin beta 1)
- ASNS (asparagine synthetase (glutamine-hydrolyzing))
- ATM (ATM serine/threonine kinase)
- ATR (ATR checkpoint kinase)
- BCL2 (BCL2 apoptosis regulator)
- BMAL1 (basic helix-loop-helix ARNT like 1)
- BMPR2 (bone morphogenetic protein receptor type 2)
- BTLA (B and T lymphocyte associated)
- CA9 (carbonic anhydrase 9)
- CCDC54 (coiled-coil domain containing 54)
- CCR5 (C-C motif chemokine receptor 5)
- CD1B (CD1b molecule)
- CD274 (CD274 molecule)
- CD38 (CD38 molecule)
- CD40LG (CD40 ligand)
- CD52 (CD52 molecule)
- CDC20 (cell division cycle 20)
- CDKN1B (cyclin dependent kinase inhibitor 1B)
- CETP (cholesteryl ester transfer protein)
- CLDN4 (claudin 4)
- COMT (catechol-O-methyltransferase)
- CRH (corticotropin releasing hormone)
- CST2 (cystatin SA)
- CTLA4 (cytotoxic T-lymphocyte associated protein 4)
- CXCL12 (C-X-C motif chemokine ligand 12)
- CXCR2 (C-X-C motif chemokine receptor 2)
- CXCR4 (C-X-C motif chemokine receptor 4)
- DBI (diazepam binding inhibitor, acyl-CoA binding protein)
- DDR2 (discoidin domain receptor tyrosine kinase 2)
- DIABLO (diablo IAP-binding mitochondrial protein)
- EDNRA (endothelin receptor type A)
- EGFR (epidermal growth factor receptor)
- ENG (endoglin)
- EPHA2 (EPH receptor A2)
- ETFA (electron transfer flavoprotein subunit alpha)
- ETFB (electron transfer flavoprotein subunit beta)
- ETV6 (ETS variant transcription factor 6)
- FAS (Fas cell surface death receptor)
- FBN1 (fibrillin 1)
- FGFR4 (fibroblast growth factor receptor 4)
- FGL2 (fibrinogen like 2)
- FKBP8 (FKBP prolyl isomerase 8)
- FOXM1 (forkhead box M1)
- GATA4 (GATA binding protein 4)
- GEMIN2 (gem nuclear organelle associated protein 2)
- GGH (gamma-glutamyl hydrolase)
- GHSR (growth hormone secretagogue receptor)
- GNRHR (gonadotropin releasing hormone receptor)
- GSTP1 (glutathione S-transferase pi 1)
- HDAC2 (histone deacetylase 2)
- HIF1A (hypoxia inducible factor 1 subunit alpha)
- HLA-G (major histocompatibility complex, class I, G)
- HNF4A (hepatocyte nuclear factor 4 alpha)
- HRAS (HRas proto-oncogene, GTPase)
- HSP90AA1 (heat shock protein 90 alpha family class A member 1)
- HSP90AA2P (heat shock protein 90 alpha family class A member 2, pseudogene)
- HTT (huntingtin)
- IFT140 (intraflagellar transport 140)
- IGF1R (insulin like growth factor 1 receptor)
- IKZF1 (IKAROS family zinc finger 1)
- IL10 (interleukin 10)
- INSR (insulin receptor)
- KAT2B (lysine acetyltransferase 2B)
- KCNH2 (potassium voltage-gated channel subfamily H member 2)
- KCNJ1 (potassium inwardly rectifying channel subfamily J member 1)
- KLF6 (KLF transcription factor 6)
- KRAS (KRas proto-oncogene, GTPase)
- MALT1 (MALT1 paracaspase)
- MCL1 (MCL1 apoptosis regulator, BCL2 family member)
- ME2 (malic enzyme 2)
- MET (MET proto-oncogene, receptor tyrosine kinase)
- MGMT (O-6-methylguanine-DNA methyltransferase)
- MIR103A1 (microRNA 103a-1)
- MIR103A2 (microRNA 103a-2)
- MIR125B1 (microRNA 125b-1)
- MIR199A1 (microRNA 199a-1)
- MIR21 (microRNA 21)
- MIR29A (microRNA 29a)
- MIR30B (microRNA 30b)
- MMP9 (matrix metallopeptidase 9)
- MS4A1 (membrane spanning 4-domains A1)
- MTDH (metadherin)
- MTHFR (methylenetetrahydrofolate reductase)
- MTOR (mechanistic target of rapamycin kinase)
- MYCN (MYCN proto-oncogene, bHLH transcription factor)
- NF2 (NF2, moesin-ezrin-radixin like (MERLIN) tumor suppressor)
- NFE2 (nuclear factor, erythroid 2)
- NFE2L2 (NFE2 like bZIP transcription factor 2)
- NFKB1 (nuclear factor kappa B subunit 1)
- NOS1AP (nitric oxide synthase 1 adaptor protein)
- NOS3 (nitric oxide synthase 3)
- NOTCH1 (notch receptor 1)
- NRAS (NRAS proto-oncogene, GTPase)
- NT5C3A (5'-nucleotidase, cytosolic IIIA)
- OSMR (oncostatin M receptor)
- P2RX5 (purinergic receptor P2X 5)
- PDCD1 (programmed cell death 1)
- PDGFRB (platelet derived growth factor receptor beta)
- PIK3CA (phosphatidylinositol-4,5-bisphosphate 3-kinase catalytic subunit alpha)
- PIP (prolactin induced protein)
- PKLR (pyruvate kinase L/R)
- PML (PML nuclear body scaffold)
- PPARD (peroxisome proliferator activated receptor delta)
- PRKAA1 (protein kinase AMP-activated catalytic subunit alpha 1)
- PROM1 (prominin 1)
- PSEN1 (presenilin 1)
- PSIP1 (PC4 and SRSF1 interacting protein 1)
- PTEN (phosphatase and tensin homolog)
- PTGDR (prostaglandin D2 receptor)
- PTGDR2 (prostaglandin D2 receptor 2)
- PTGS2 (prostaglandin-endoperoxide synthase 2)
- RASSF5 (Ras association domain family member 5)
- RELB (RELB proto-oncogene, NF-kB subunit)
- RET (ret proto-oncogene)
- ROS1 (ROS proto-oncogene 1, receptor tyrosine kinase)
- RUNX1 (RUNX family transcription factor 1)
- S1PR1 (sphingosine-1-phosphate receptor 1)
- SHH (sonic hedgehog signaling molecule)
- SLC16A1 (solute carrier family 16 member 1)
- SLC3A2 (solute carrier family 3 member 2)
- SLC6A4 (solute carrier family 6 member 4)
- SMARCAL1 (SNF2 related chromatin remodeling annealing helicase 1)
- SMN2 (survival of motor neuron 2, centromeric)
- SRC (SRC proto-oncogene, non-receptor tyrosine kinase)
- STAT3 (signal transducer and activator of transcription 3)
- STK11 (serine/threonine kinase 11)
- TGFB1 (transforming growth factor beta 1)
- THRB (thyroid hormone receptor beta)
- THRSP (thyroid hormone responsive)
- TLR4 (toll like receptor 4)
- TLR9 (toll like receptor 9)
- TNFRSF14 (TNF receptor superfamily member 14)
- TNFSF10 (TNF superfamily member 10)
- TP53 (tumor protein p53)
- TRPC1 (transient receptor potential cation channel subfamily C member 1)
- TSPO (translocator protein)

Gene list: rationale
